Nuclear receptor ROR-gamma (RORG)
Therapeutic Target Database, clinical trial target

Gene: RORC
Synonyms: Retinoid-related orphan receptor-gamma; RZRG; RORG; RAR-related orphan receptor C; Nuclear receptor subfamily 1 group F member 3; Nuclear receptor RZR-gamma; NR1F3
Class: Nuclear hormone receptor
Function: Nuclear receptor that binds DNA as a monomer to ROR response elements (RORE) containing a single core motif half-site 5'-AGGTCA-3' preceded by a short A-T-rich sequence. Key regulator of cellular differentiation, immunity, peripheral circadian rhythm as well as lipid, steroid, xenobiotics and glucose metabolism. Considered to have intrinsic transcriptional activity, have some natural ligands like oxysterols that act as agonists (25-hydroxycholesterol) or inverse agonists (7-oxygenated sterols), enhancing or repressing the transcriptional activity, respectively. Recruits distinct combinations of cofactors to target gene regulatory regions to modulate their transcriptional expression, depending on the tissue, time and promoter contexts. Regulates the circadian expression of clock genes such as CRY1, ARNTL/BMAL1 and NR1D1 in peripheral tissues and in a tissue-selective manner. Competes with NR1D1 for binding to their shared DNA response element on some clock genes such as ARNTL/BMAL1, CRY1 and NR1D1 itself, resulting in NR1D1-mediated repression or RORC-mediated activation of the expression, leading to the circadian pattern of clock genes expression. Therefore influences the period length and stability of the clock. Involved in the regulation of the rhythmic expression of genes involved in glucose and lipid metabolism, including PLIN2 and AVPR1A. Negative regulator of adipocyte differentiation through the regulation of early phase genes expression, such as MMP3. Controls adipogenesis as well as adipocyte size and modulates insulin sensitivity in obesity. In liver, has specific and redundant functions with RORA as positive or negative modulator of expression of genes encoding phase I and Phase II proteins involved in the metabolism of lipids, steroids and xenobiotics, such as SULT1E1. Also plays also a role in the regulation of hepatocyte glucose metabolism through the regulation of G6PC and PCK1. Regulates the rhythmic expression of PROX1 and promotes its nuclear localization. Plays an indispensable role in the induction of IFN-gamma dependent anti-mycobacterial systemic immunity.

Drugs by highest clinical status
Phase 2: GSK2981278 (agonist); LYC-55716 (agonist); VTP-43742 (inhibitor)
Phase 1/2: ESR0114 (inhibitor)
Phase 1: AZD0284 (agonist); ARN-6039 (agonist); TAK-828 (agonist); BBI-6000 (inhibitor); JNJ-3534 (modulator); JTE-451 (antagonist); ARN-6039
Preclinical: Nobiletin; ML209; SR2211; SR1555; SR1078
Investigative: 25-hydroxycholesterol (agonist)
